MYC
Homo sapiens, Harmonizome dataset MSigDB Cancer Gene Co-expression Modules

v-myc avian myelocytomatosis viral oncogene homolog. The protein encoded by this gene is a multifunctional, nuclear phosphoprotein that plays a role in cell cycle progression, apoptosis and cellular transformation. It functions as a transcription factor that regulates transcription of specific target genes. Mutations, overexpression, rearrangement and translocation of this gene have been associated with a variety of hematopoietic tumors, leukemias and lymphomas, including Burkitt lymphoma. There is evidence to show that alternative translation initiations from an upstream, in-frame non-AUG (CUG) and a downstream AUG start site result in the production of two isoforms with distinct N-termini. The synthesis of non-AUG initiated protein is suppressed in Burkitt's lymphomas, suggesting its importance in the normal function of this gene. [provided by RefSeq, Jul 2008] (NCBI Entrez Gene Database, 4609)

Link: http://www.broadinstitute.org/gsea/msigdb/cards/MORF_MYC
Set type: co-expressed gene
Association: gene-gene associations by co-expression of genes across collections of microarray samples
Measurement: gene expression by microarray or RNA-seq

Genes (79):
- SRSF8 (serine and arginine rich splicing factor 8)
- RPH3A (rabphilin 3A)
- RPS6KB2 (ribosomal protein S6 kinase B2)
- SLC4A3 (solute carrier family 4 member 3)
- COLQ (collagen like tail subunit of asymmetric acetylcholinesterase)
- NFRKB (nuclear factor related to kappaB binding protein)
- MLN (motilin)
- IPCEF1 (interaction protein for cytohesin exchange factors 1)
- HAUS5 (HAUS augmin like complex subunit 5)
- PRSS16 (serine protease 16)
- SLC16A5 (solute carrier family 16 member 5)
- ITIH4 (inter-alpha-trypsin inhibitor heavy chain 4)
- MYO9B (myosin IXB)
- SSTR5 (somatostatin receptor 5)
- FDXR (ferredoxin reductase)
- ITPR2 (inositol 1,4,5-trisphosphate receptor type 2)
- CRHR1 (corticotropin releasing hormone receptor 1)
- LTBP4 (latent transforming growth factor beta binding protein 4)
- MC2R (melanocortin 2 receptor)
- CYP11A1 (cytochrome P450 family 11 subfamily A member 1)
- HTR4 (5-hydroxytryptamine receptor 4)
- KAT8 (lysine acetyltransferase 8)
- HTR7 (5-hydroxytryptamine receptor 7)
- SLC30A3 (solute carrier family 30 member 3)
- SLC6A9 (solute carrier family 6 member 9)
- CDK5R1 (cyclin dependent kinase 5 regulatory subunit 1)
- GRK4 (G protein-coupled receptor kinase 4)
- DOK1 (docking protein 1)
- SLC5A2 (solute carrier family 5 member 2)
- CD6 (CD6 molecule)
- DAPK2 (death associated protein kinase 2)
- MSX1 (msh homeobox 1)
- NCKIPSD (NCK interacting protein with SH3 domain)
- KRT33A (keratin 33A)
- DPT (dermatopontin)
- ZNF592 (zinc finger protein 592)
- SLC22A24 (solute carrier family 22 member 24)
- TBX5 (T-box transcription factor 5)
- ZKSCAN3 (zinc finger with KRAB and SCAN domains 3)
- BCL2 (BCL2 apoptosis regulator)
- STK17A (serine/threonine kinase 17a)
- MYC (MYC proto-oncogene, bHLH transcription factor)
- ESR1 (estrogen receptor 1)
- RBBP8 (RB binding protein 8, endonuclease)
- F7 (coagulation factor VII)
- AMFR (autocrine motility factor receptor)
- CLOCK (clock circadian regulator)
- ABO (ABO, alpha 1-3-N-acetylgalactosaminyltransferase and alpha 1-3-galactosyltransferase)
- KYAT1 (kynurenine aminotransferase 1)
- PAXIP1 (PAX interacting protein 1)
- KRT86 (keratin 86)
- SLC13A2 (solute carrier family 13 member 2)
- TMEM94 (transmembrane protein 94)
- TGOLN2 (trans-golgi network protein 2)
- KRT1 (keratin 1)
- SCAPER (S-phase cyclin A associated protein in the ER)
- NOAZFP (nucleolar atypical zinc finger)
- GLE1 (GLE1 RNA export mediator)
- RFC5 (replication factor C subunit 5)
- AQP5 (aquaporin 5)
- SIX3 (SIX homeobox 3)
- NFIC (nuclear factor I C)
- RASSF1 (Ras association domain family member 1)
- DRC3 (dynein regulatory complex subunit 3)
- ADCYAP1 (adenylate cyclase activating polypeptide 1)
- HOXD4 (homeobox D4)
- SLC2A1 (solute carrier family 2 member 1)
- MPP2 (MAGUK p55 scaffold protein 2)
- PAX8 (paired box 8)
- ENTREP1 (endosomal transmembrane epsin interactor 1)
- TNFRSF25 (TNF receptor superfamily member 25)
- PAX7 (paired box 7)
- GRIK5 (glutamate ionotropic receptor kainate type subunit 5)
- PLEKHB1 (pleckstrin homology domain containing B1)
- KLHL18 (kelch like family member 18)
- PAX9 (paired box 9)
- PIGB (phosphatidylinositol glycan anchor biosynthesis class B)
- GRIP2 (glutamate receptor interacting protein 2)
- CEP135 (centrosomal protein 135)
